Taf15 (TATA-box binding protein associated factor 15)
Mus musculus, ChIP-Atlas target genes

Method: ChIP-seq peaks within 1 kb of the transcription start site, averaged over public experiments; at most 1,000 genes are listed

Genes ranked by mean peak score (1000):
Ube2f, Zdhhc5, Rmnd1, Dcph1, Nfxl1, Parl, Prpf19, Mrpl30, Mitd1, Ddx20, Erlin2, Zfp91, Lpxn, Phf12, Virma, Smg7, Sspn, Med6, Hexim2, Cfi, Vps29, Rad9b, Rsrc2, Kntc1, Hnrnpl,
Ing3, Tex14, Rad51c, Eif5a, Tram1, Luc7l2, Eif3d, Tfg, Ss18l2, Zfp438, Pccb, Rfx3, Rnf113a2, Cltc, Uba5, Acad11, Stk38l, Tmem143, Syngr4, Mrpl10, Lrrc46, Tmpo, Psma3, Mrpl9, Naa25,
Eif4e, Slu7, Egr2, Cxcr5, Elk3, Asmt, Ppp2r5c, Gdi2, Nipbl, Chsy1, Ca12, Sap30, Zfp428, Map4k1, Eif3k, Frat1, Urm1, Pim1, Clspn, Suco, Pcgf5, Taf6, Cnpy4, Itpkb, Tfap4,
Tnfrsf26, Txnl4b, Dhx38, Stk25, Dbi, 3110009E18Rik, Mybpc2, Wdr37, Psma1, Hspa4, Stip1, Srrm2, Kdm4d, Cwc15, Ywhag, Zfp40, Shmt1, Usp15, Rhbdd3, Ewsr1, Tatdn2, Tyw1, Pik3cd, Rpl35a, Iqcg,
Pdk1, Lamtor3, Scamp3, Atg16l1, Slc35b1, Slc35b4, Vcf2, Slx1b, Bola2, D630003M21Rik, Akt2, Spsb3, Nubp2, Rhobtb2, Zfp202, Txndc12, Btf3l4, Ebf1, Pbrm1, Rtraf, Sephs1, Tox, Nfat5, Yars1, S100pbp,
Ing4, Mzf1, Ubald1, Cnot3, Usp1, Cirbp, Dclk2, Zbtb40, Ercc6l, Mbtps2, Gga2, Tmem18, Zfp809, Actb, Retreg2, Cnppd1, Dhx58, Med18, Mlxip, Sfpq, Nbr1, Brca1, Terf2ip, Kars1, Hlcs,
Bcar3, Tcof1, Atp6v1e1, 2310011J03Rik, Tnpo2, Gtf2i, Tmx3, Snrnp70, Psmb6, 2410002F23Rik, Samd1, Zfp101, Syne1, Cdc6, Acat1, Trim3, Nek9, Rere, Cnpy3, Hsd17b12, Map2k7, 2900026A02Rik, Lipe, Arrb2, Rad51ap1,
Ferry3, Kat2b, Smc4, Ift80, Srsf1, Gm2a, Rfwd3, Wfs1, Rpl27, Camk1g, Gfi1, Prpf38a, Orc1, Vps26c, Usf2, Hmgn3, Atg2a, Cdc25a, Rex1bd, Mettl14, Clasp1, Mxd3, Gm20939, Adamts10, Ptpre,
Immt, Zfp36l1, Cxcr4, Ptk2, Tnrc6a, Srrm1, Dnlz, Zmynd11, Rev3l, Phip, Poll, Dpcd, Cdk17, St8sia4, Ssh2, Gins1, Wdfy2, Arl15, Hsp90ab1, Dnmt3a, Bdp1, Marchf6, Birc6, Tom1l1, Nvl,
Ctnna3, Tbl1xr1, Psma2, Mrpl32, Aga, Zfp672, Sh3bp5l, Rpl41, Arl2bp, Uqcrq, Epc1, Asxl1, Qki, Bcas2, Prelid2, Atp2b1, Zmat1, Nat2, Lyrm4, Fars2, Cd180, Tprg1l, Kpna2, Tcea2, Sirt6,
Ankrd24, Scmh1, Gypc, Tgif1, Arhgap18, Adgrl1, Tor1aip2, Tor1aip1, Gna13, Bcl2l1, LTO1, Crocc, Fkbp7, Cep128, Txlna, Rps8, Gtf2a1, Lars2, Pttg1, Peli1, Cmip, Creld1, Samsn1, Rprd2, Ergic1,
Rpl30, Dhrs3, Dpysl2, Arhgap15, Rilpl2, Slc43a2, Haus1, Atp5f1a, Elapor1, Cfap276, Ogt, Zfat, Pou2f1, Srek1, Trps1, Prpf4b, Ncor1, 9530068E07Rik, Miga2, Zfp719, Strn3, Tnfaip8, Akirin2, Zfp574, Sae1,
Phgdh, Pgs1, Rab6a, Zfpl1, Cdca5, Tbcb, Polr2i, Trmt2a, Ranbp1, Dpep2, Zfp608, Tjp2, Chfr, Tbc1d10b, Mylpf, Etv5, Acsl4, Ankrd54, Psph, Cct6a, Rps15a, Gadd45b, Adss, Fam98a, Obi1,
Rack1, Cep85, Zfp738, Smad7, Angel1, Osbpl8, Drc2, Gtf2h2, Mtif3, Zbtb7a, Slc9a1, Runx1, Pigc, 4930558K02Rik, Plekhm3, Klf10, Eif3e, Ash2l, Zc3h6, Ublcp1, Nop58, Ubr2, Tex30, Pds5b, Foxc1,
Sfmbt2, Sypl1, Fnip1, Usf1, Zcchc8, Capns1, Gpat3, Luc7l, Ap1s2, Plcl2, Sec24c, Pigv, Slc39a6, Elp2, Fis1, Sntb2, Tcf12, Suz12, Nhlrc2, Dclre1a, Napsa, Arhgap12, Fxr2, Fchsd2, Ubn2,
Slc25a3, Cfap97, Arl6ip5, Smarca2, Zfp521, Polrmt, Mccc1, Mnd1, Hnf1b, Dcakd, Svbp, Nr1h2, Atxn2, Pou2af1, Pcbp1, Pknox1, Il2ra, Tra2b, Ttc3, Pigp, Atl3, Agbl5, Neil1, Setd7, Uqcc3,
Ypel5, Asap1, Rmp24, Dnaja1, Sertad2, Mthfsl, Spry4, Cdc42ep3, Melk, Cryl1, Brat1, Slx4ip, Mkks, Tle3, Acap1, Terf2, Pgd, Ino80d, Scarb1, Zcwpw2, Azi2, Tent2, Ppm1k, Ptprj, Coq5,
Lpin2, Wif1, Id1, Luzp1, Oasl1, Clcf1, Rpa2, Dnajc8, Atp5if1, Trpa1, Zfp943, Zfp942, Rapgef6, Rps10, Mettl17, Eif3c, Zfp607a, Tbrg4, Naa20, Kdm3a, D030056L22Rik, Triobp, Abcg1, Casp8, Srsf3,
Exosc8, Alg5, Mthfs, Zscan25, Hint2, Tnfrsf9, Nap1l1, Manea, Cdc42se2, Pmf1, Ggact, Ctsc, Ppp1r15a, Plekha4, Spa17, Siae, Ehmt2, Gpr35, Eps15, Egln2, Ubap2l, Trpv2, Ltap1, Naa50, Atp6v1a,
Atad1, Slamf1, Mdc1, Rcc2, Seh1l, Rdm1, Gadd45g, Got2, Gnb2, Stard9, Ell, Rlim, Arhgap31, Rnf10, Ehbp1, Arpc5l, Anapc1, Atp5mc3, Ppp1r16a, Cd28, Arcn1, Ecsit, Smim13, Antxr1, Rap1b,
Leo1, Cradd, Shisa5, Prr12, Csnk1g3, Prcc, Dynlrb1, Snx1, A930009A15Rik, Jade2, C2cd5, Pdia3, Lta, H2bc4, H2ac6, Catsper2, Tfpt, Prpf31, Akap12, Ubxn4, Tacc1, Fignl1, Dbp, Pik3c3, Slc25a11,
Rnf167, Tmem186, Pmm2, Rad23b, Sod1, Tspan14, Ssbp3, Casp8ap2, Mgst2, Dok2, Tarbp2, Ckap5, Atad3a, Tafa2, Sfxn1, Prkag1, Eapp, Ppp1r10, Tlcd3b, Dnttip2, Maml2, Fam111a, Zw10, Sumo1, Mast1,
Eef2, Popdc1, Pramel12, Pgam1, Tssk6, Ndufa13, Ptprc, Il7, Tmem266, Frg1, Qrich1, Magt1, Rps26, Edrf1, Cxxc1, Il17ra, AW549877, Midn, Mad2l1bp, Ttc9c, Hnrnpul2, Igf2bp3, Vmn2r4, Rnf5, Rnf2,
Cdkn2c, Hsd17b7, Zfp729b, Pym1, Plcxd2, Dennd1b, Ints13, Fgfr1op2, Selenos, Ivns1abp, Nagk, Msl1, Rps6ka1, Six6, Prkab2, Setd3, Ccnk, Ncoa4, Mrps24, Gpr19, Rangap1, Larp4, Sh3bp5, Tmem242, Atxn7l1,
Trnt1, Zfp106, Ap4e1, Itga6, Ipo11, Erdr1x, Dus3l, Csgalnact2, Anxa7, Kbtbd7, Cep83, Atp6v0a1, Zcchc7, Gpbar1, Timm10, Galnt1, Dnajb9, Usf3, Nphp1, Polg2, Fnip2, Psd4, Ankrd13a, Mgat1, Or10aa1,
Arl5a, Mideas, Rpl7, Rdh10, Tbl1x, Nme1, Mcmbp, Tuba1c, Patz1, Hif1a, Fbxo30, Zc3h14, Pik3ca, Dynll1, Atad2, Rsbn1l, Kif2c, Mettl4, Eif1ad, Banf1, Wee1, Pan3, Il3ra, Ccser2, Ttc17,
Tmem87b, Tm2d2, Mta2, Adam9, Glo1, Tpt1, Fam185a, Ccdc146, Snx3, Kif3b, Morf4l1, Nlk, Nat10, Serpinb6a, Ripk1, Gse1, Timm13, Mcf2l, Anp32b, Psma4, Grcc10, AY074887, Dguok, Cass4, Dhx8,
Pdia6, Stard3nl, Fbxw9, Dcaf1, Cdk11b, Dync2i2, Rnase4, Gbp11, Ang, Prkrip1, Rbm33, Zkscan8, Hrob, Rmc1, Hnrnph1, Tmem135, Dop1b, Wdr6, Cxxc5, Ambra1, Sec23a, Nub1, Nbn, Gemin2, Smyd3,
Fam13b, Abcc10, Foxj3, Cox6c, Immp2l, Cbx4, Barhl1, Wdr5b, Il1rap, Mmachc, Ccdc163, Trim37, Gpn3, Fam216a, Med14, Cfdp1, Pafah1b2, Prdm1, Sppl2a, Atp1b2, Pla2g6, Nme5, Crem, Stim2, Rtn3,
Dynlt1b, Psmb3, Nfe2, Ttc7, Fzd7, Coq3, Ric8b, Slc39a9, Erh, Zfp644, Cbfb, Anapc5, Ralgps1, Ccdc184, Parp11, Tcf3, Dpysl5, Znhit1, Plod3, Zfp784, Samhd1, Ifi204, Gem, Tmem203, Ndor1,
Irf2bp1, Fam117a, Stx11, Sdf4, B3galt6, Prc1, Hpf1, Plin3, Fig4, Ak9, Fam76b, Cep57, Ube2d2a, Sinhcaf, Cplx2, Commd10, Cep41, Rhot1, Asxl2, Aloxe3, Galnt7, Vwa3b, Otud4, Glt6d2, E2f2,
Snu13, Mreg, Ubtf, Afg1l, Ado, Slc3a2, Madd, Hnrnpa1, Cbx5, Homer1, Mon2, Atg12, Ap3s1, Crebbp, Oprl1, Bcl6, Tagln2, Smpd1, Rft1, Rab43, Srgn, Atosa, Cdk5rap3, Drc4, Acyp1,
Actr8, Stag2, Pou5f1, Frmd4a, Bcl11b, Atp5f1b, Tdrd3, Ptpmt1, Chek1, Cyp51, Sertad1, Mex3c, Gimap3, Acsl5, Ptp4a1, Dnajc13, Lgi1, Med17, Rab21, Pfdn1, Kcnmb4, Ppard, Scaf8, Card11, Tpst1,
Plbd2, Misp3, Sytl2, Itgb3, Aif1, Poc1a, Carhsp1, Ing1, Ebag9, Tln1, Rpap2, Glmn, Creb3, Ppp2cb, D3Ertd751e, Niban3, Atcay, Elp5, Cuta, Ctdnep1, Pik3r6, Pdpk1, Patl1, Inip, Riok1,
Cage1, Brd7, Tfdp1, Rab1a, Cdkal1, Gclc, Mcat, Ifit1bl2, Ifit1, Ect2, Zfp592, Utp25, Catsperg1, Pitpnc1, Crnkl1, Cfap61, Lmo2, Ap1g1, Picalm, Ndfip2, Prrc2a, Nfx1, Dlgap5, Wwp1, Rfx2,
Chac2, Atp6v0b, Wdr1, Prpsap2, Mis18bp1, Ccni, 2010109A12Rik, Enthd1, Mtif2, Rufy3, Rpl5, Zfp27, Sp3, Lclat1, Zbtb22, Runx3, Tbcc, B3gnt2, Csnk1a1, Vps39, Cyrib, Spata6, Capn10, Batf, Samd9l,
Rbpms2, Prorp, Nr3c1, Lmo4, Adk, Nasp, Morf4l2, Il23a, Hemgn, Foxd2, Chd3, Taf1, Spp1, Uba7, Nono, Spn, Mindy2, Hmg20b, Cks1b, Prdx6, Flrt1, L3mbtl3, Zdhhc17, Pop4, Trim30a,
Tnk2, Ifit2, Edaradd, Dzip3, Cip2a, Egr3, Taco1, Rpl38, Pals2, Blk, Bltp2, Nanp, Jarid2, Arhgap25, Zbtb25, Zbtb1, Tango6, Chd2, Atf7ip, Ap2b1, Yipf4, Rab5b, Nedd9, Dnajc3, Sfi1,
Gm39774, Zfp46, Fbxo42, Ggnbp2, Serpinb9, Ets1, Coq9, Ciapin1, Lig4, Fli1, Cdkl5, Abhd13, Zfp207, Myc, Phf8, Hacl1, Cpeb2, Btd, Sgk1, Pycard, Ndufab1, Eif5b, Zfp507, Spry2, Map3k3,
Ilf3, Cox7a1, Zfp512, Tubd1, Rps6kb1, Oxa1l, Abcb6, Tmem265, Srsf7, Dyrk1a, Kctd14, Mob1b, Dmtn, Bms1, H3f3b, Skic8, Ssb, Hinfp, Dpy30, Clk3, Tmem59, Scaper, Rccd1, Arhgef1, Clcn5
